Aspergillus clavatus: curated Gene Ontology annotations
Source: UniProt-GOA
Evidence codes: IDA direct assay

RNA nuclease activity (molecular function, GO:0004540)
- cla (Ribonuclease clavin): enables, IDA PMID:8706730; enables, IDA PMID:9080594

extracellular region (cellular component, GO:0005576)
- cla: located in, IDA PMID:9080594

negative regulation of cytoplasmic translation (biological process, GO:2000766)
- cla: involved in, IDA PMID:8706730; involved in, IDA PMID:9080594
